Organism: Arabidopsis thaliana
Source: Gene Ontology annotations
Aspect: biological process
Evidence codes: IEA electronic annotation

Genes annotated directly (2):
- URH1 (uridine-ribohydrolase 1): involved in, IEA
- URH2 (uridine-ribohydrolase 2): involved in, IEA

Further genes annotated to more specific terms (4):
AT4G04880, CDA1, NSH3, NSH4

GO term: ribonucleoside catabolic process
The chemical reactions and pathways resulting in the breakdown of any ribonucleoside, a nucleoside in which purine or pyrimidine base is linked to a ribose (beta-D-ribofuranose) molecule.
Identifier: GO:0042454
Synonyms: ribonucleoside breakdown; ribonucleoside catabolism; ribonucleoside degradation
Parent terms: is a ribonucleoside metabolic process; is a nucleoside catabolic process
Child terms with annotated genes: purine ribonucleoside catabolic process (4); pyrimidine ribonucleoside catabolic process (2)
